microtubule basal body
Drosophila melanogaster, FlyBase phenotype annotations (phenotypic class, or the anatomical structure affected)

Genes whose perturbation gives this phenotype (2):
- asl (asterless): asl<mecD> PMID:18854586
- asun (asunder): asun<f02815> PMID:19357193
